GO term: 1,4-alpha-glucan branching enzyme activity
Species: Rattus norvegicus
Database: Gene Ontology annotations
Description: Catalysis of the transfer of a segment of a (1->4)-alpha-D-glucan chain to a primary hydroxyl group in a similar glucan chain.
Identifier: GO:0003844
Synonyms: 1,4-alpha-D-glucan:1,4-alpha-D-glucan 6-alpha-D-(1,4-alpha-D-glucano)-transferase activity; 1,4-glucan-6-(1,4-glucano)-transferase activity
Parent terms: is a hexosyltransferase activity
Aspect: molecular function
Evidence codes: IDA direct assay; IEA electronic annotation; ISO sequence orthology

Genes annotated directly (1):
- Gbe1 (1,4-alpha-glucan branching enzyme 1): enables, IDA PMID:6449198; IEA; ISO
